Set: H3K36me3_CD19 Primary Cells
Species: Homo sapiens
Database: Harmonizome dataset Roadmap Epigenomics Histone Modification Site Profiles
Set type: histone modification site profile
Association: gene-histone modification site profile associations by modification of histone near gene in cell or tissue
Measurement: histone DNA-binding by ChIP-seq

Genes (68):
ABHD16B, AGER, AUP1, C16orf54, CATSPER2, CPT1B, DISC2, DNASE1L2, DSTNP2, ELMO3, FAM174C, FLJ45513, JMJD8, LCOR, LINC01599, LOC100128176, LOC100130705, LOC100506548, MATN1, MIR103A2, MIR103B2, MIR107, MIR1231, MIR1284, MIR195,
MIR1972-1, MIR1972-2, MIR29B1, MIR3714, MIR4304, MIR4305, MIR4706, MIR4709, MIR4721, MIR497, MIR5047, MIR553, MIR597, MIR637, PHLPP2, PIK3C2A, RPL13P5, SNORA10, SNORA11B, SNORA67, SNORA70G, SNORD116-10, SNORD119, SNORD126, SNORD138,
SNORD18C, SNORD22, SNORD42A, SNORD4B, SNORD5, SNORD66, SNORD7, SNORD88B, SNORD97, SPDYE1, SRGAP2, SYCP3, TMED10P1, TSSK4, TSTD1, ZMAT2, ZNF654, ZNHIT2
